HOXA11
Homo sapiens, miEAA, miRTarBase mature

microRNAs (27):
hsa-miR-656-3p, hsa-miR-4270, hsa-miR-6754-5p, hsa-miR-374b-5p, hsa-miR-20a-3p, hsa-miR-769-3p, hsa-miR-5692b, hsa-miR-1277-5p, hsa-miR-5011-5p, hsa-miR-1468-3p, hsa-miR-30d-5p, hsa-miR-484, hsa-miR-190a-3p, hsa-miR-369-3p, hsa-miR-335-5p, hsa-miR-4441, hsa-miR-5584-5p, hsa-miR-211-3p, hsa-miR-1285-5p, hsa-miR-410-3p, hsa-miR-205-5p, hsa-miR-3127-5p, hsa-miR-5692c, hsa-miR-8063, hsa-miR-448,
hsa-miR-374a-5p, hsa-miR-6868-3p
